# TADA3

Organism: Homo sapiens
Source: Enrichr library huMAP
Set type: proteins that physically interact with the named protein or belong to its complex
Resource: http://proteincomplexes.org/

Genes (11):
KAT14, KAT2B, MBIP, SGF29, SUPT20H, SUPT3H, SUPT7L, TADA2A, TAF5L, YEATS2, ZZZ3
